# Small Intestine-cd8-positive, Alpha-Beta T Cell

Organism: Homo sapiens
Source: Enrichr library Tabula Sapiens
Set type: marker genes of a cell type
Resource: https://tabula-sapiens-portal.ds.czbiohub.org/

Genes (100):
- B2M (beta-2-microglobulin)
- BTG1 (BTG anti-proliferation factor 1)
- CCL4 (C-C motif chemokine ligand 4)
- CXCR4 (C-X-C motif chemokine receptor 4)
- EEF1A1 (eukaryotic translation elongation factor 1 alpha 1)
- EEF1B2 (eukaryotic translation elongation factor 1 beta 2)
- EIF1 (eukaryotic translation initiation factor 1)
- FAU (FAU ubiquitin like and ribosomal protein S30 fusion)
- FOS (Fos proto-oncogene, AP-1 transcription factor subunit)
- FTH1 (ferritin heavy chain 1)
- H3-3B (H3.3 histone B)
- HLA-A (major histocompatibility complex, class I, A)
- HLA-B (major histocompatibility complex, class I, B)
- HSP90AA1 (heat shock protein 90 alpha family class A member 1)
- IL7R (interleukin 7 receptor)
- JUND (JunD proto-oncogene, AP-1 transcription factor subunit)
- KLF6 (KLF transcription factor 6)
- MT-ATP6 (mitochondrially encoded ATP synthase 6)
- MT-CO1 (mitochondrially encoded cytochrome c oxidase I)
- MT-CO2 (mitochondrially encoded cytochrome c oxidase II)
- MT-CO3 (mitochondrially encoded cytochrome c oxidase III)
- MT-CYB (mitochondrially encoded cytochrome b)
- MT-ND1 (mitochondrially encoded NADH dehydrogenase 1)
- MT-ND2 (mitochondrially encoded NADH dehydrogenase 2)
- MT-ND3 (mitochondrially encoded NADH dehydrogenase 3)
- MT-ND4 (mitochondrially encoded NADH dehydrogenase 4)
- PTMA (prothymosin alpha)
- RACK1 (receptor for activated C kinase 1)
- RPL10A (ribosomal protein L10a)
- RPL11 (ribosomal protein L11)
- RPL12 (ribosomal protein L12)
- RPL13A (ribosomal protein L13a)
- RPL14 (ribosomal protein L14)
- RPL15 (ribosomal protein L15)
- RPL18 (ribosomal protein L18)
- RPL18A (ribosomal protein L18a)
- RPL19 (ribosomal protein L19)
- RPL21 (ribosomal protein L21)
- RPL23A (ribosomal protein L23a)
- RPL26 (ribosomal protein L26)
- RPL27 (ribosomal protein L27)
- RPL27A (ribosomal protein L27a)
- RPL28 (ribosomal protein L28)
- RPL29 (ribosomal protein L29)
- RPL3 (ribosomal protein L3)
- RPL30 (ribosomal protein L30)
- RPL32 (ribosomal protein L32)
- RPL34 (ribosomal protein L34)
- RPL35 (ribosomal protein L35)
- RPL35A (ribosomal protein L35a)
- RPL36 (ribosomal protein L36)
- RPL37 (ribosomal protein L37)
- RPL37A (ribosomal protein L37a)
- RPL38 (ribosomal protein L38)
- RPL39 (ribosomal protein L39)
- RPL41 (ribosomal protein L41)
- RPL5 (ribosomal protein L5)
- RPL6 (ribosomal protein L6)
- RPL7A (ribosomal protein L7a)
- RPL8 (ribosomal protein L8)
- RPL9 (ribosomal protein L9)
- RPLP0 (ribosomal protein lateral stalk subunit P0)
- RPLP1 (ribosomal protein lateral stalk subunit P1)
- RPLP2 (ribosomal protein lateral stalk subunit P2)
- RPS11 (ribosomal protein S11)
- RPS13 (ribosomal protein S13)
- RPS14 (ribosomal protein S14)
- RPS15 (ribosomal protein S15)
- RPS15A (ribosomal protein S15a)
- RPS16 (ribosomal protein S16)
- RPS18 (ribosomal protein S18)
- RPS19 (ribosomal protein S19)
- RPS2 (ribosomal protein S2)
- RPS20 (ribosomal protein S20)
- RPS21 (ribosomal protein S21)
- RPS23 (ribosomal protein S23)
- RPS24 (ribosomal protein S24)
- RPS25 (ribosomal protein S25)
- RPS27 (ribosomal protein S27)
- RPS27A (ribosomal protein S27a)
- RPS28 (ribosomal protein S28)
- RPS29 (ribosomal protein S29)
- RPS3 (ribosomal protein S3)
- RPS3A (ribosomal protein S3A)
- RPS4X (ribosomal protein S4 X-linked)
- RPS5 (ribosomal protein S5)
- RPS6 (ribosomal protein S6)
- RPS7 (ribosomal protein S7)
- RPS8 (ribosomal protein S8)
- RPS9 (ribosomal protein S9)
- RPSA (ribosomal protein SA)
- SRGN (serglycin)
- TMSB10 (thymosin beta 10)
- TMSB4X (thymosin beta 4 X-linked)
- TNFAIP3 (TNF alpha induced protein 3)
- TPT1 (tumor protein, translationally-controlled 1)
- TSC22D3 (TSC22 domain family member 3)
- UBA52 (ubiquitin A-52 residue ribosomal protein fusion product 1)
- VIM (vimentin)
- ZFP36L2 (ZFP36 like 2 zinc finger CCCH-type)
